Organism: Homo sapiens
Source: DoRothEA, low-confidence levels D and E
Confidence scale: A (highest, curated) to E (lowest, predicted from motifs or co-expression)

Confidence E, positive mode of regulation (194):
AARS2, AASDH, ABRAXAS2, ADNP, AKAP10, ANAPC7, APOBEC3F, ARID1A, ASTE1, ATR, BCDIN3D, C10orf88, C6orf62, CAD, CCDC142, CCNF, CDK13, CHAMP1, CHD8, CHTF8, CHTOP, CMTR2, CNOT10, CNOT11, CNPY2,
COG2, COG8, COIL, CRNKL1, CSNK1G1, CSTF1, CTCF, CTR9, CYB561D1, CYP20A1, DBR1, DDX20, DERL2, DNAJC16, DRG2, EDC3, EDRF1, EIF1AD, EIF2B1, EIF4E2, EXO5, EXOSC2, EXOSC3, EYA3, FASTKD3,
FERRY3, FIGNL1, FKBP15, FSAF1, GDPGP1, GEMIN6, GID8, GMEB1, GOSR1, GRPEL2, GTPBP10, INIP, INTS14, JRK, KLHL12, KLHL9, KTI12, LCMT2, LLPH, MED18, METTL13, METTL2B, METTL6, MFAP1, MGA,
MIS12, MOCS3, MRM2, MTERF1, NCBP1, NCOA5, NMNAT1, NOL11, NOL8, NOL9, NSL1, NUDT5, NUP37, NUP62, PALB2, PDCL, PDP2, PGBD4, PIGM, POLR1B, POLR3A, POP4, PRMT6, PRR14L, PUDP,
QTRT2, RABIF, RAD50, RAE1, RAMAC, RBBP5, RBL1, RBM22, RFT1, RIOX1, RPRD1B, RTL10, SART3, SCYL3, SHQ1, SLC30A5, SLC30A6, SLC38A7, SLC39A9, SMARCAD1, SMG8, SMUG1, SNIP1, SNRNP35, SNRNP40,
SNX12, TARS2, TBCC, TERF2, TGDS, TGS1, THUMPD3, TIPE2, TMEM186, TOE1, TP53, TRIP11, TRMT5, TTC9C, TTI1, TWNK, TXNDC9, TXNL4B, UMPS, UTP25, UTP6, VHL, VIRMA, VMA12, VPS33A,
WDCP, WDR37, WDR53, WDR5B, WDR89, ZBTB3, ZC3H4, ZC3HC1, ZCCHC3, ZCCHC9, ZFP3, ZKSCAN4, ZKSCAN5, ZNF101, ZNF180, ZNF2, ZNF200, ZNF202, ZNF225, ZNF264, ZNF28, ZNF320, ZNF41, ZNF426, ZNF440,
ZNF468, ZNF473, ZNF480, ZNF551, ZNF562, ZNF623, ZNF646, ZNF70, ZNF701, ZNF746, ZNF786, ZNF813, ZNF829, ZNF830, ZSCAN22, ZSCAN25, ZSCAN32, ZSWIM1, ZSWIM3

Transcription factor: ZNF557 (zinc finger protein 557)
